Organism: Rattus norvegicus
Source: Alliance of Genome Resources disease annotations
Evidence codes: IEA electronic annotation

Associated genes (1):
- Crb1 (crumbs cell polarity complex component 1): implicated via orthology, IEA based on CRB1 (Hsa)

Disease: pigmented paravenous chorioretinal atrophy
An eye disease characterized by the presence of bone corpuscle pigmentation in a paravenous distribution in the ocular fundus that has material basis in heterozygous mutation in the CRB1 gene on chromosome 1q31.3.
Identifier: DOID:0111541
Synonyms: PIGMENTED PARAVENOUS RETINOCHOROIDAL ATROPHY; PPCRA; PPRCA
Parent terms: is a autosomal dominant disease; is a retinal degeneration; is a Hereditary Eye Diseases
